Cutaneous Anaphylaxis
Homo sapiens, Harmonizome dataset DisGeNET Gene-Disease Associations

Link: https://www.disgenet.org/browser/0/1/0/C0274306
Set type: disease
Association: gene-disease associations curated from genetic association studies
Measurement: genetic association by data aggregation from genome-wide association and other genetic association studies

Genes (11):
- ARF1 (ARF GTPase 1)
- CD151 (CD151 molecule (Raph blood group))
- CHIC2 (cysteine rich hydrophobic domain 2)
- CXCL13 (C-X-C motif chemokine ligand 13)
- EFHD2 (EF-hand domain family member D2)
- FCER1A (Fc epsilon receptor Ia)
- HDAC3 (histone deacetylase 3)
- IL3 (interleukin 3)
- MILR1 (mast cell immunoglobulin like receptor 1)
- OGA (O-GlcNAcase)
- RHOA (ras homolog family member A)
